Seasonal Allergic Rhinitis
Homo sapiens, Rat Genome Database disease ontology annotations

Allergic rhinitis that occurs at the same time every year. It is characterized by acute CONJUNCTIVITIS with lacrimation and ITCHING, and regarded as an allergic condition triggered by specific ALLERGENS.

Identifier: DOID:9008103
Synonyms: hay fever; hayfever; pollinoses; pollinosis; seasonal allergic rhinitides
Parent terms: is a allergic rhinitis
Evidence codes: EXP inferred from experiment; IAGP association of genotype and phenotype; IDA direct assay; IEP expression pattern; ISO sequence orthology

Genes annotated directly (25):
- ALOX5 (arachidonate 5-lipoxygenase): IEP PMID:16677242
- APOA4 (apolipoprotein A4): resistance, IEP PMID:20810159
- BDNF (brain derived neurotrophic factor): severity, IEP PMID:18266897
- CCL5 (C-C motif chemokine ligand 5): IEP PMID:20459697
- CMA1 (chymase 1): IEP PMID:11549546
- CST1 (cystatin SN): EXP from CTD PMID:23950865
- FGA (fibrinogen alpha chain): IDA PMID:21887273
- GLCCI1 (glucocorticoid induced 1): treatment, IAGP PMID:29981236
- GSTO1 (glutathione S-transferase omega 1): IEP PMID:21410266
- HLA-DQB1 (major histocompatibility complex, class II, DQ beta 1): susceptibility, IAGP PMID:22032123; IAGP PMID:9641569
- ICAM1 (intercellular adhesion molecule 1): IEP PMID:20128420
- IFNGR1 (interferon gamma receptor 1): IAGP PMID:12851715
- IL10 (interleukin 10): treatment, IEP PMID:19505388
- IL18 (interleukin 18): susceptibility, IAGP PMID:12532106
- IL4 (interleukin 4): IEP PMID:7551298; IEP PMID:9237816
- KDR (kinase insert domain receptor): IEP PMID:17651148
- MMP9 (matrix metallopeptidase 9): IAGP PMID:22237587
- NOD1 (nucleotide binding oligomerization domain containing 1): susceptibility, IAGP PMID:16918516
- NOD2 (nucleotide binding oligomerization domain containing 2): susceptibility, IAGP PMID:16008671
- PTGS1 (prostaglandin-endoperoxide synthase 1): IEP PMID:19364335
- SCGB1A1 (secretoglobin family 1A member 1): IEP PMID:15836756
- TLR3 (toll like receptor 3): IEP PMID:19752565
- TLR4 (toll like receptor 4): susceptibility, IAGP PMID:18517079
- TNS1 (tensin 1): IAGP PMID:24388013
- VEGFA (vascular endothelial growth factor A): IEP PMID:12633568

Shown not to apply (2):
- IL18 : no association, IAGP PMID:12532106
- MC1R (melanocortin 1 receptor): no association, ISO PMID:20357480
